SLC39A12-AS1
Homo sapiens, Enrichr library lncHUB lncRNA Co-Expression

Set type: genes whose expression correlates most with the named gene across public RNA-seq samples
Resource: https://amp.pharm.mssm.edu/lnchub/

Genes (100):
ACBD7, ANK2, APBA2, APBB1, APC, ARNT2, ASPNAT, ASTN1, ATP1A2, ATP1B2, ATP6V1G2, B3GAT1, BAALC, BRINP1, CACNG7, CACNG8, CERS1, CHN1, CLIP3, CPNE6, CTNNA2, CTNND2, CYP46A1, DBX2, DNAJC6,
DPYSL2, DTNA, ELMOD1, ENHO, FAM107A, FAM171B, FEZ1, FGF1, FMN2, GABRG1, GDF1, GFAP, GNAO1, GPM6A, GPM6B, GPR37L1, GPRC5B, GRM3, HEPACAM, HEPN1, HPCAL4, IL17D, IQCK, KCNA2, KCNJ10,
KLHL32, LGI1, LRRC3B, MAP1A, MAPK4, MLC1, MRO, MTURN, NACC2, NAP1L3, NDRG2, NRXN1, PACSIN1, PAQR6, PLEKHB1, PNMA2, PNMA8C, PPP2R2B, PSD2, PTPN5, RAB41, RAB6B, RFX4, RTN1, RTN3,
SCN2B, SEPTIN3, SFXN5, SH3GL2, SLC17A7, SLC1A2, SLC1A3, SLC25A18, SLC39A12, SLC9A6, SLCO1C1, SNCB, SNN, SPARCL1, STX1B, SYN1, SYN2, SYT11, TMOD2, TSPAN7, TTYH1, TUBB2A, TUBB2B, VXN, WASF3
